Organism: Homo sapiens
Source: ChEA3 tissue library, cervix
Content: genes co-expressed with the factor in samples of this tissue

Co-expressed genes (300):
IPO5P1, CFAP91, SPN, GSTT4, HSD17B13, ADCY2, KCNE3, ZSCAN5A, TNFSF14, FAM151B, P2RX7, RP11-260N14.1, ZNF383, ZNF536, PLEKHM3, FER1L5, ZNF737, ITIH5, TAC4, CTD-3088G3.8, C2orf92, LRRD1, MRPS31P5, ZNF969P, DNAI4,
SYP, CD34, ZNF345, LMNTD1, ZNF20, GAPDHP72, PRSS27, ZNF829, ZIM3, FAM221A, SNAPC1, ZNF596, MAGI2, ZNF843, ZNF385C, ZNF701, SRARP, TPTE2P2, NICN1, TMSB15B, GTF2IRD2, RASGRP3, DLEC1, LILRB5, RP11-586D19.1,
FRRS1L, ANXA4, RAB21, DDX25, NMNAT1, CCDC141, ADAMTS7P4, RP11-124D2.7, RCSD1, SPATA21, ZNF788P, MYOZ3, PAIP2, ZNF429, RSU1P2, IKZF3, IQANK1, SNAP23, DOCK8-AS1, BCL2L14, DAND5, NUDT7, ZNF793, SLC28A2, PGCKA1,
THEMIS, GALNT17, CCDC146, ACSM3, AC005154.7, NOS2P3, MTND2P12, SIGLEC10, PREX2, ZNF726, LIPT1, CA5B, CATIP, ARHGAP42P4, GBGT1, ZNF267, ZNF626, FTLP10, PLIN5, SCIMP, MDS2, SIAH1, TBC1D27P, CCDC28A-AS1, RP11-435I10.4,
MGAM, PGM5P2, PKNOX1, PCDHA9, KCNJ5, SLC60A1, YIPF4, LRRC74BNL, TANGO2, CROCCP3, FGD5, COX16, RPH3AL, TRAF3IP3, DNAH9, ERCC4, SULT2A1, MMP10, USP9Y, CTB-134H23.3, ZNF677, RP11-12A2.1, SLC34A2, NLRP12, SLC11A1,
FAM9C, ZNF141, DEPDC4, H2BC6, KIF27, IGHVII-30-43, C7, MMP12, PADI4, TIAM2, MPEG1, SAMD5, GLB1L3, SLC4A8, CTC-338M12.13, ZNF600, NANOS1, ST18, TLCD3B, FLG2, ITGAL, PTPRVP, ACYP2, PDXDC2P, CCDC69,
TSPAN10, TSGA13, LINC00674, PADI2, KCNJ16, LRRC57, ZNF567, ZNF554, BMS1P17, SLC17A7, MSS51, MITD1, TMEM266, LILRA6, ZNF761, CLVS1, ZNF583, MT1M, GTF2IP7, ZNF71, LASP1NB, RP11-310N16.1, F2RL3, TMEM130, RPL23AP87,
GALNT16, GTF2IP12, RP11-402K9.1, PLEKHD1, RP11-226E21.4, SMIM26, IRAK3, SHISAL2A, TBCCD1, ZNF154, FAR2, ZDHHC24, ING5, FAM157A, PTCHD1, FHAD1, GRM7, DISP2, PRSS3P3, TNFRSF9, OR2A25, RPLP0P2, ZNF439, CYTH4, PRR23C,
RP11-16F15.2, AC023283.1, ZNF708, OLA1P2, BAZ2B, ZNF875, SLC36A2, RPSAP35, SERPINA15P, RBMY2BP, CFAP107, DFFB, QTMAN, CHST6, IGLV3-24, ELMO1, FAM166AP2, PPP5D1P, ENTPD1, OR5B10P, PDCD6IPP2, RSPH3, LMX1B, ZNF490, IRAG2,
RP11-465B22.3, ZNF765, RPS18P9, RP11-203F10.6, NLRP8, CPAMD8, FUT9, CA5A, ZC3H12D, PRR19, CYP17A1, GCC2, PTPN7, RRN3P2, RP11-10F11.2, WDR17, FCRL2, KCNJ6, AC007040.11, GPR63, MALRD1, F13A1, OR7E25P, ANKRD44, RP11-212D3.2,
EPHB1, TRIM73, RPL21P28, AC111200.2, TIPE3, MMP24OS, FCAR, RP4-710L4.2, INSYN1, CCDC192, POLD4, MKNK1, CTB-167G5.6, INMT, ATG10, KLF8, MED28P8, RP11-64C12.3, LYPD5, RP11-502F1.2, RP11-83A24.1, HNRNPA3P6, TRAC, DPH3, IYD,
RP11-142C4.5, TSLIG3C, ANKRD62, STOML1, CFAP92, RP11-333E13.4, ABHD1, TMEM258, CTTNBP2NL, GVINP1, SSTR2, ELN, RUBCNL, ZNF470, RPL21P109, THAP9, XKR4, FLT3LG, TMEM18, SASH3, VAV1, AF213884.1, TF, ZNF250, PRSS3P2

Transcription factor: ZNF208 (zinc finger protein 208)
